microRNA set: GLT8D1
Species: Homo sapiens
Database: miEAA, miRTarBase mature

microRNAs (1):
hsa-miR-16-5p
